Gene set: PMC7877356-CAM4-10-529-s001.doc-0-ACVR1B ACVR1B
Species: Homo sapiens
Database: Enrichr library Rummagene kinases
Study: PMC7877356
Set type: gene sets mined from supplementary tables of open-access papers
Resource: https://rummagene.com/

Genes (31):
- BAP1 (BRCA1 associated deubiquitinase 1)
- IDH1 (isocitrate dehydrogenase (NADP(+)) 1)
- BRCA2 (BRCA2 DNA repair associated)
- FANCG (FA complementation group G)
- CD79B (CD79b molecule)
- FOXL2 (forkhead box L2)
- ARFRP1 (ARF related protein 1)
- MTAP (methylthioadenosine phosphorylase)
- MAP3K1 (mitogen-activated protein kinase kinase kinase 1)
- RNF43 (ring finger protein 43)
- SPOP (speckle type BTB/POZ protein)
- JAK2 (Janus kinase 2)
- ERBB3 (erb-b2 receptor tyrosine kinase 3)
- FGF4 (fibroblast growth factor 4)
- CDKN2A (cyclin dependent kinase inhibitor 2A)
- CDKN2B (cyclin dependent kinase inhibitor 2B)
- KLHL6 (kelch like family member 6)
- RAD51D (RAD51 paralog D)
- PTCH1 (patched 1)
- CTCF (CCCTC-binding factor)
- SMAD2 (SMAD family member 2)
- DIS3 (DIS3 exosome endoribonuclease and 3'-5' exoribonuclease)
- PIM1 (Pim-1 proto-oncogene, serine/threonine kinase)
- CBFB (core-binding factor subunit beta)
- VHL (von Hippel-Lindau tumor suppressor)
- TGFBR2 (transforming growth factor beta receptor 2)
- NTRK2 (neurotrophic receptor tyrosine kinase 2)
- NFE2L2 (NFE2 like bZIP transcription factor 2)
- MET (MET proto-oncogene, receptor tyrosine kinase)
- GNAS (GNAS complex locus)
- PDCD1 (programmed cell death 1)
